# gamma-catenin-TCF7L2 complex

Organism: Bos taurus
Source: Gene Ontology annotations
Aspect: cellular component
Evidence codes: IEA electronic annotation

A protein complex that contains gamma-catenin and TCF7L2 (TCF4), binds to the TCF DNA motif within a promoter element, and is involved in the regulation of WNT target gene transcription.

Genes annotated directly (1):
- JUP (junction plakoglobin): part of, IEA

Identifier: GO:0071665
Synonyms: gamma-catenin-TCF4 complex; plakoglobin-TCF4 complex
Parent terms: is a catenin-TCF7L2 complex
